# neuron (part 4 of 8)

Organism: Caenorhabditis elegans
Source: WormBase anatomy annotations
Further genes annotated only to more specific terms: 9911

Major cell type of nervous tissue, specialized for transmission of information in the form of patterns of impulses.

Genes expressed here, continued:
- odr-2: enriched, WBPaper00030839; WBPaper00031532; WBPaper00037950; 3 more
- ogt-1: WBPaper00046045
- oig-1: enriched, WBPaper00030839; WBPaper00031532; WBPaper00037950; 1 more | partial, WBPaper00024970
- oig-5 (Ig-like domain-containing protein): enriched, WBPaper00037950; WBPaper00042548; WBPaper00048988; 1 more
- oig-8: enriched, WBPaper00030839; WBPaper00031532; WBPaper00037950; 2 more
- old-1: partial, WBPaper00004896
- olrn-1: enriched, WBPaper00030839; WBPaper00031532; WBPaper00042548; 2 more
- osm-1: enriched, WBPaper00030839; WBPaper00031532; WBPaper00048988; 1 more
- osm-10: enriched, WBPaper00030839; WBPaper00031532; WBPaper00037950; 2 more
- osm-12: enriched, WBPaper00030839; WBPaper00031532; WBPaper00037950; 1 more
- osm-5: enriched, WBPaper00030839; WBPaper00031532; WBPaper00037950; 2 more
- osm-6: enriched, WBPaper00030839; WBPaper00031532; WBPaper00037950; 1 more
- osta-1: enriched, WBPaper00030839; WBPaper00062103 | uncertain, WBPaper00042256
- osta-2: WBPaper00042256 | enriched, WBPaper00031532
- osta-3: WBPaper00042256 | enriched, WBPaper00031532
- otpl-2: partial, WBPaper00036040
- otub-1: WBPaper00038444 | enriched, WBPaper00030839
- pab-1: WBPaper00051223 | enriched, WBPaper00030839; WBPaper00031532
- pals-2: WBPaper00053300
- pat-2: WBPaper00006525 | partial, WBPaper00028592
- pbo-1: WBPaper00040129 | enriched, WBPaper00030839
- pcbd-1: WBPaper00046585
- pcca-1: partial, WBPaper00028592
- pcdr-1: enriched, WBPaper00030839; WBPaper00031532; WBPaper00037950; 2 more
- pde-1: WBPaper00006525 | enriched, WBPaper00030839; WBPaper00037950; WBPaper00048988; 1 more
- pde-4: enriched, WBPaper00030839; WBPaper00048988; WBPaper00062103 | partial, WBPaper00053207
- pde-5: enriched, WBPaper00030839; WBPaper00037950; WBPaper00048988; 1 more
- pdf-1: WBPaper00060815 | enriched, WBPaper00030839; WBPaper00031532; WBPaper00037950; 3 more
- pdf-2: enriched, WBPaper00030839; WBPaper00031532; WBPaper00037950; 2 more
- pdfr-1 (Calcitonin receptor-like protein 1): WBPaper00041718; WBPaper00054889 | enriched, WBPaper00030839; WBPaper00031532; WBPaper00048988; 1 more
- pdl-1: enriched, WBPaper00030839; WBPaper00031532; WBPaper00037950; 3 more
- pdr-1: enriched, WBPaper00030839; WBPaper00031532 | partial, WBPaper00026844
- pef-1: WBPaper00005281 | enriched, WBPaper00048988; WBPaper00062103
- pek-1: WBPaper00026830
- peli-1: WBPaper00006525 | enriched, WBPaper00030839; WBPaper00031532; WBPaper00062103
- pen-2 (Gamma-secretase subunit pen-2): WBPaper00005374 | enriched, WBPaper00031532
- pes-7: WBPaper00006525 | enriched, WBPaper00030839; WBPaper00031532
- pezo-1: WBPaper00062438 | uncertain, WBPaper00062168
- pfd-6: WBPaper00055827 | enriched, WBPaper00030839
- pfk-1.1: WBPaper00005281; WBPaper00049486; WBPaper00060131 | enriched, WBPaper00030839
- pfn-1: partial, WBPaper00026958
- pfn-2: WBPaper00041419
- pgal-1: enriched, WBPaper00030839; WBPaper00031532; WBPaper00037950; 3 more
- pgam-5: WBPaper00042117
- pghm-1 (putative peptidylglycine alpha-hydroxylating monooxygenase 1): enriched, WBPaper00030839; WBPaper00031532; WBPaper00037950; 3 more
- pgrn-1: partial, WBPaper00038205
- phaf-1: WBPaper00066888
- phb-1: partial, WBPaper00035277
- phb-2: partial, WBPaper00035277
- phm-2: WBPaper00056538
- pinn-4: WBPaper00005281 | enriched, WBPaper00048988
- pitp-1: enriched, WBPaper00030839; WBPaper00031532; WBPaper00048988; 1 more | partial, WBPaper00038331
- pitr-1: WBPaper00049853
- pkc-1: enriched, WBPaper00030839; WBPaper00031532; WBPaper00048988; 1 more
- pkc-2: enriched, WBPaper00030839; WBPaper00031532; WBPaper00042548; 2 more
- pkn-1: WBPaper00038084
- plc-1: enriched, WBPaper00030839; WBPaper00031532; WBPaper00048988; 1 more | partial, WBPaper00024374
- pll-1: enriched, WBPaper00030839; WBPaper00031532; WBPaper00048988; 1 more
- plx-2: enriched, WBPaper00030839; WBPaper00031532; WBPaper00042548; 2 more
- pmk-2: enriched, WBPaper00030839; WBPaper00037950; WBPaper00048988; 1 more
- pmk-3: WBPaper00024955
- png-1: partial, WBPaper00035880
- ppk-2: WBPaper00006525 | enriched, WBPaper00031532; WBPaper00048988; WBPaper00062103
- ppm-1.H: enriched, WBPaper00030839; WBPaper00037950; WBPaper00048988; 1 more
- pqn-65: enriched, WBPaper00030839; WBPaper00031532; WBPaper00048988; 1 more
- prdx-2 (Peroxiredoxin prdx-2): enriched, WBPaper00030839 | partial, WBPaper00032399
- prhg-1: enriched, WBPaper00030839; WBPaper00031532; WBPaper00048988; 1 more
- pros-1: WBPaper00046864
- prx-5: WBPaper00044266
- pry-1 (Axin-like protein pry-1): WBPaper00060779
- ptb-1: WBPaper00049664 | enriched, WBPaper00030839; WBPaper00031532; WBPaper00037950; 2 more | partial, WBPaper00028592; WBPaper00049664
- ptl-1: WBPaper00042160 | enriched, WBPaper00030839; WBPaper00031532; WBPaper00048988; 1 more | partial, WBPaper00038232
- ptp-1: WBPaper00005184 | enriched, WBPaper00048988; WBPaper00062103
- ptp-3: WBPaper00005259 | enriched, WBPaper00030839; WBPaper00031532; WBPaper00042548; 2 more
- ptp-8: enriched, WBPaper00030839; WBPaper00031532; WBPaper00037950; 1 more
- ptrg-1: enriched, WBPaper00030839; WBPaper00031532; WBPaper00042548; 2 more
- ptrn-1: WBPaper00044913; WBPaper00048540
- pxd-1: WBPaper00006525 | enriched, WBPaper00031532; WBPaper00062103
- pxn-1: WBPaper00046086 | enriched, WBPaper00030839; WBPaper00031532; WBPaper00037950; 2 more
- pyp-1: partial, WBPaper00031169
- qui-1: enriched, WBPaper00030839; WBPaper00037950; WBPaper00048988; 1 more
- R01E6.7: enriched, WBPaper00030839; WBPaper00031532; WBPaper00037950; 2 more
- R02E12.4: enriched, WBPaper00030839; WBPaper00037950; WBPaper00048988; 1 more
- R02F11.2: enriched, WBPaper00030839; WBPaper00031532; WBPaper00048988; 1 more
- R04A9.1: enriched, WBPaper00030839; WBPaper00031532; WBPaper00037950; 1 more
- R05D7.3: enriched, WBPaper00030839; WBPaper00042548; WBPaper00048988; 1 more
- R05G6.10: enriched, WBPaper00030839; WBPaper00031532; WBPaper00048988; 1 more
- R06C1.6: enriched, WBPaper00030839; WBPaper00031532; WBPaper00048988; 1 more
- R07G3.8: WBPaper00006525 | enriched, WBPaper00030839; WBPaper00031532; WBPaper00048988
- R08A2.7: enriched, WBPaper00037950; WBPaper00042548; WBPaper00048988; 1 more
- R08D7.5: WBPaper00002318 | enriched, WBPaper00030839; WBPaper00031532; WBPaper00037950
- R102.2: enriched, WBPaper00030839; WBPaper00031532; WBPaper00042548; 2 more | partial, WBPaper00030829
- R10D12.8: enriched, WBPaper00037950; WBPaper00042548
- R10E11.5: enriched, WBPaper00030839; WBPaper00037950; WBPaper00048988; 1 more
- R10H10.4: enriched, WBPaper00030839; WBPaper00031532; WBPaper00037950; 1 more
- R11G1.1: enriched, WBPaper00031532; WBPaper00042548; WBPaper00048988; 1 more
- R12G8.1: enriched, WBPaper00030839; WBPaper00031532; WBPaper00037950; 3 more
- R13H4.5 (F-box domain-containing protein): WBPaper00005281 | enriched, WBPaper00030839; WBPaper00031532; WBPaper00042548; 2 more
- R13H7.2: enriched, WBPaper00030839; WBPaper00031532; WBPaper00037950; 2 more | partial, WBPaper00028592
- R148.3: WBPaper00051364
- rab-28: enriched, WBPaper00030839; WBPaper00037950; WBPaper00042548; 2 more | partial, WBPaper00059362
- rab-3: WBPaper00002918; WBPaper00060815 | enriched, WBPaper00030839; WBPaper00031532; WBPaper00037950; 3 more
- rab-37: enriched, WBPaper00030839; WBPaper00037950; WBPaper00048988; 1 more
- rab-6.1: WBPaper00049258 | enriched, WBPaper00030839
- rab-6.2: WBPaper00040563; WBPaper00042474 | enriched, WBPaper00030839; WBPaper00048988
- rabi-1: enriched, WBPaper00030839; WBPaper00031532; WBPaper00048988; 1 more
- rac-2 (Ras-related protein rac-2): WBPaper00005607
- rack-1: partial, WBPaper00037834
- rad-23: WBPaper00048699
- rad-8: WBPaper00040163
- ral-1: partial, WBPaper00038000
- rap-1: WBPaper00046879
- rbf-1: WBPaper00004976 | enriched, WBPaper00030839; WBPaper00031532; WBPaper00042548; 2 more
- rbm-39: WBPaper00046432
- rbpl-1: WBPaper00042183
- rdl-1: enriched, WBPaper00030839; WBPaper00031532; WBPaper00037950; 1 more
- rga-6: WBPaper00006525 | enriched, WBPaper00030839; WBPaper00042548; WBPaper00048988; 1 more
- rgef-1: WBPaper00004727 | enriched, WBPaper00030839; WBPaper00031532; WBPaper00037950; 2 more | partial, WBPaper00026621
- rgs-1: WBPaper00004281 | enriched, WBPaper00030839; WBPaper00031532; WBPaper00037950; 3 more
- rgs-2: enriched, WBPaper00030839; WBPaper00031532; WBPaper00042548; 2 more
- rgs-3: enriched, WBPaper00030839; WBPaper00031532; WBPaper00048988; 1 more | uncertain, WBPaper00005281
- rgs-6: enriched, WBPaper00030839; WBPaper00031532; WBPaper00048988; 1 more
- rhgf-1: enriched, WBPaper00030839; WBPaper00031532; WBPaper00037950; 2 more
- rhgf-2: enriched, WBPaper00048988; WBPaper00062103 | partial, WBPaper00028592; WBPaper00040835
- rib-1: WBPaper00050624 | enriched, WBPaper00042548
- ric-19: WBPaper00004371 | enriched, WBPaper00030839; WBPaper00031532; WBPaper00037950; 2 more
- ric-3: WBPaper00005151 | enriched, WBPaper00030839; WBPaper00031532; WBPaper00037950; 2 more
- ric-4: enriched, WBPaper00030839; WBPaper00031532; WBPaper00037950; 2 more
- ric-7: WBPaper00040694 | enriched, WBPaper00030839; WBPaper00031532 | partial, WBPaper00045008
- ric-8: WBPaper00004296 | enriched, WBPaper00030839; WBPaper00031532
- rig-3: enriched, WBPaper00030839; WBPaper00031532; WBPaper00048988; 1 more
- rig-5: enriched, WBPaper00030839; WBPaper00031532; WBPaper00048988; 1 more
- rimb-1: WBPaper00060815 | enriched, WBPaper00030839; WBPaper00048988; WBPaper00062103
- rpm-1: WBPaper00006525; WBPaper00004147 | enriched, WBPaper00030839; WBPaper00031532; WBPaper00048988; 1 more
- rpom-1: WBPaper00056936
- rpy-1: enriched, WBPaper00030839; WBPaper00031532; WBPaper00048988; 1 more | partial, WBPaper00024970
- rrf-2: enriched, WBPaper00031532; WBPaper00037950; WBPaper00048988; 1 more
- rsbp-1: enriched, WBPaper00030839; WBPaper00031532; WBPaper00048988; 1 more
- rsd-3: WBPaper00049720
- rsf-1: enriched, WBPaper00030839 | partial, WBPaper00041898
- rskn-1: enriched, WBPaper00030839; WBPaper00031532; WBPaper00037950; 1 more
- rsy-1: partial, WBPaper00032993
- rund-1: WBPaper00045066 | enriched, WBPaper00030839; WBPaper00031532; WBPaper00037950; 3 more
- sacy-1: WBPaper00049554 | enriched, WBPaper00037950
- sad-1: WBPaper00006525; WBPaper00057064 | enriched, WBPaper00030839; WBPaper00031532; WBPaper00042548; 2 more
- saeg-1: enriched, WBPaper00030839; WBPaper00037950; WBPaper00042548; 2 more
- sax-3: WBPaper00002997; WBPaper00026680; WBPaper00055911; 1 more | enriched, WBPaper00030839; WBPaper00031532; WBPaper00048988; 1 more
- sax-7: WBPaper00004840; WBPaper00055911 | enriched, WBPaper00030839; WBPaper00031532; WBPaper00048988; 1 more | partial, WBPaper00044290
- sbt-1: enriched, WBPaper00030839; WBPaper00031532; WBPaper00037950; 3 more | partial, WBPaper00026667
- scd-1: WBPaper00006525 | enriched, WBPaper00031532; WBPaper00062103
- scd-2: enriched, WBPaper00030839; WBPaper00031532; WBPaper00037950; 3 more | partial, WBPaper00038243
- scrm-2: enriched, WBPaper00030839; WBPaper00031532; WBPaper00037950; 2 more
- scrm-3: WBPaper00005281 | enriched, WBPaper00030839; WBPaper00031532; WBPaper00037950; 2 more
- sea-2: enriched, WBPaper00048988; WBPaper00062103 | partial, WBPaper00029109
- seb-3: enriched, WBPaper00031532; WBPaper00037950; WBPaper00042548; 2 more
- sek-1: partial, WBPaper00005102
- sel-11: WBPaper00065116 | enriched, WBPaper00030839
- selt-1.1 (Thioredoxin reductase-like selenoprotein T homolog selt-1.1): WBPaper00051003
- sem-4: WBPaper00053860 | enriched, WBPaper00031532; WBPaper00048988; WBPaper00062103
- sem-5 (Sex muscle abnormal protein 5): partial, WBPaper00027119; WBPaper00029254
- ser-2 (G-protein coupled receptors family 1 profile domain-containing protein;Tyramine receptor Ser-2): enriched, WBPaper00030839; WBPaper00042548; WBPaper00048988; 1 more
- ser-3: enriched, WBPaper00030839; WBPaper00048988; WBPaper00062103 | partial, WBPaper00040457; WBPaper00056593
- ser-4: enriched, WBPaper00030839; WBPaper00031532; WBPaper00037950; 3 more | partial, WBPaper00055112
- ser-5: enriched, WBPaper00030839; WBPaper00042548; WBPaper00048988; 1 more
- ser-6: enriched, WBPaper00042548; WBPaper00048988; WBPaper00062103 | partial, WBPaper00056593
- ser-7: enriched, WBPaper00030839; WBPaper00031532; WBPaper00037950; 3 more
- sesn-1: enriched, WBPaper00030839; WBPaper00037950; WBPaper00048988; 1 more
- set-11: WBPaper00054298 | enriched, WBPaper00030839; WBPaper00037950; WBPaper00048988; 1 more
- set-3 (SET domain-containing protein 3): WBPaper00054298 | enriched, WBPaper00030839
- set-4: WBPaper00054298 | enriched, WBPaper00030839; WBPaper00031532
- shc-1: partial, WBPaper00032209
- shk-1: enriched, WBPaper00030839; WBPaper00031532; WBPaper00037950; 3 more
- shl-1 (BTB domain-containing protein): WBPaper00005281 | enriched, WBPaper00037950; WBPaper00048988; WBPaper00062103
- shn-1: WBPaper00006456
- shw-1 (BTB domain-containing protein): enriched, WBPaper00030839; WBPaper00042548; WBPaper00048988; 1 more
- shw-3: enriched, WBPaper00030839; WBPaper00037950; WBPaper00042548; 2 more
- sid-5: WBPaper00041563 | enriched, WBPaper00030839; WBPaper00031532
- sipa-1: enriched, WBPaper00030839; WBPaper00031532; WBPaper00048988; 1 more
- sir-2.1 (NAD-dependent protein deacetylase sir-2.1): WBPaper00026947 | enriched, WBPaper00031532
- skr-1: WBPaper00050332 | enriched, WBPaper00030839
- slc-17.1 (Sialin): enriched, WBPaper00030839; WBPaper00031532; WBPaper00048988; 1 more
- slc-17.4: enriched, WBPaper00030839; WBPaper00031532; WBPaper00042548; 2 more
- slc-17.7: enriched, WBPaper00030839; WBPaper00031532; WBPaper00042548; 1 more
- sli-1: partial, WBPaper00041856
- slo-1: WBPaper00037625 | enriched, WBPaper00042548; WBPaper00048988; WBPaper00062103 | partial, WBPaper00036762
- slo-2: WBPaper00003795 | enriched, WBPaper00030839; WBPaper00031532; WBPaper00048988; 1 more | partial, WBPaper00030829
- smd-1: partial, WBPaper00024333
- smf-1 (NRAMP-like transporter smf-1): WBPaper00035236
- smf-3: WBPaper00035236
- smg-2: WBPaper00006525; WBPaper00050891
- smg-4: WBPaper00005281 | enriched, WBPaper00030839
- smim-14: enriched, WBPaper00030839 | partial, WBPaper00044287
- smn-1: WBPaper00003775
- snap-29: WBPaper00038394
- snb-1: WBPaper00002986; WBPaper00006525 | enriched, WBPaper00030839; WBPaper00031532; WBPaper00048988
- snet-1: enriched, WBPaper00030839; WBPaper00031532; WBPaper00048988; 1 more
- snf-3: WBPaper00044443
- snf-6: partial, WBPaper00024304 | uncertain, WBPaper00024304
- sng-1 (Synaptogyrin homolog 1): enriched, WBPaper00030839; WBPaper00031532; WBPaper00037950; 2 more | partial, WBPaper00027627
- snn-1 (ATP-grasp domain-containing protein): enriched, WBPaper00030839; WBPaper00031532; WBPaper00048988; 1 more
- snt-1 (C2 domain-containing protein;Synaptotagmin-1): WBPaper00029143 | enriched, WBPaper00030839; WBPaper00031532; WBPaper00037950; 3 more
- snt-4: WBPaper00006525 | enriched, WBPaper00030839; WBPaper00031532; WBPaper00037950; 2 more
- snt-5: enriched, WBPaper00030839; WBPaper00031532; WBPaper00042548; 2 more
- snt-6: enriched, WBPaper00030839; WBPaper00031532; WBPaper00037950; 2 more
- snt-7: enriched, WBPaper00030839; WBPaper00031532; WBPaper00037950; 2 more
- soap-1: WBPaper00006525 | enriched, WBPaper00030839; WBPaper00031532; WBPaper00062103
- soc-2: enriched, WBPaper00030839; WBPaper00031532; WBPaper00037950; 1 more
- sol-1: enriched, WBPaper00030839; WBPaper00031532; WBPaper00037950; 3 more
- sol-2: enriched, WBPaper00030839; WBPaper00031532; WBPaper00042548; 2 more
- sox-4: enriched, WBPaper00030839; WBPaper00031532; WBPaper00037950 | partial, WBPaper00047042
- spc-1: enriched, WBPaper00030839; WBPaper00031532; WBPaper00048988; 1 more
- spe-15: enriched, WBPaper00030839; WBPaper00031532; WBPaper00048988; 1 more
- sphk-1: WBPaper00041106
- sphr-1: enriched, WBPaper00030839; WBPaper00031532; WBPaper00037950; 3 more
- spr-4: WBPaper00045043
- sprr-1: enriched, WBPaper00030839; WBPaper00037950; WBPaper00042548; 2 more
- sprr-2: enriched, WBPaper00030839; WBPaper00031532; WBPaper00037950; 1 more
- sprr-3: enriched, WBPaper00030839; WBPaper00031532; WBPaper00037950; 2 more
- sptf-1: enriched, WBPaper00030839; WBPaper00031532; WBPaper00048988; 1 more
- sqr-1 (G-protein coupled receptors family 1 profile domain-containing protein;Putative G-protein coupled receptor F59B2.13): WBPaper00002319 | enriched, WBPaper00062103
- sqst-1: WBPaper00006525 | enriched, WBPaper00030839; WBPaper00031532
- sra-11: WBPaper00060815 | enriched, WBPaper00030839; WBPaper00062103
- sra-17 (Serpentine receptor class alpha-17): WBPaper00045214 | enriched, WBPaper00062103
- srab-12: WBPaper00006525 | enriched, WBPaper00030839; WBPaper00031532; WBPaper00048988; 1 more
- srab-14: WBPaper00006525 | enriched, WBPaper00030839; WBPaper00048988; WBPaper00062103 | partial, WBPaper00030829
- srab-4: enriched, WBPaper00030839; WBPaper00031532; WBPaper00062103 | partial, WBPaper00024667
- srb-16: WBPaper00006525 | enriched, WBPaper00031532; WBPaper00037950; WBPaper00062103
- srbc-58: WBPaper00053510 | enriched, WBPaper00062103
- srd-23: enriched, WBPaper00030839; WBPaper00031532; WBPaper00037950; 2 more
- srd-32: enriched, WBPaper00031532; WBPaper00037950; WBPaper00048988; 1 more
- srd-33: enriched, WBPaper00030839; WBPaper00062103 | partial, WBPaper00030829
- srg-13: WBPaper00006525 | enriched, WBPaper00030839; WBPaper00062103
- srg-2: WBPaper00002314 | enriched, WBPaper00062103
- srg-36: enriched, WBPaper00062103 | partial, WBPaper00040097
- srg-37: enriched, WBPaper00037950; WBPaper00062103 | partial, WBPaper00040097
- srg-9: enriched, WBPaper00062103 | partial, WBPaper00030829; WBPaper00053510
- srgp-1 (Rho-GAP domain-containing protein): WBPaper00006525; WBPaper00037766
- srh-139: enriched, WBPaper00062103 | partial, WBPaper00045214
- srh-68 (Serpentine Receptor, class H): enriched, WBPaper00062103 | partial, WBPaper00045214
- sri-26: enriched, WBPaper00030839; WBPaper00031532; WBPaper00037950; 1 more
- sri-5: enriched, WBPaper00030839; WBPaper00062103 | partial, WBPaper00053510
- srj-21: enriched, WBPaper00030839; WBPaper00037950; WBPaper00062103 | partial, WBPaper00053510
- srj-24 (Serpentine Receptor, class J): WBPaper00060815
- srm-3: WBPaper00053510
- sro-1: enriched, WBPaper00030839; WBPaper00031532; WBPaper00042548; 2 more
- srr-3: enriched, WBPaper00031532 | uncertain, WBPaper00053510
- srsx-17: enriched, WBPaper00031532; WBPaper00037950; WBPaper00048988; 1 more
- srsx-27: enriched, WBPaper00030839; WBPaper00037950; WBPaper00062103 | partial, WBPaper00053510
- srsy-2: enriched, WBPaper00030839; WBPaper00037950; WBPaper00042548; 2 more
- srt-63: enriched, WBPaper00030839 | partial, WBPaper00030829
- sru-27: enriched, WBPaper00030839; WBPaper00062103 | partial, WBPaper00030829
- srx-117: enriched, WBPaper00030839; WBPaper00037950; WBPaper00042548; 1 more
- srx-45 (Serpentine receptor class X 45): enriched, WBPaper00030839; WBPaper00031532; WBPaper00037950; 2 more
- srxa-7: WBPaper00006525 | enriched, WBPaper00030839; WBPaper00062103
- srz-103: WBPaper00060815 | enriched, WBPaper00062103
- ssr-2: enriched, WBPaper00030839; WBPaper00031532; WBPaper00037950; 2 more
- sta-1: enriched, WBPaper00030839; WBPaper00031532; WBPaper00037950; 2 more
- stdh-1: WBPaper00006525; WBPaper00041915 | enriched, WBPaper00030839; WBPaper00031532
- stg-1 (STarGazin (mammalian calcium channel) homolog): enriched, WBPaper00062103 | partial, WBPaper00027728; WBPaper00032216
- stg-2: enriched, WBPaper00030839; WBPaper00037950; WBPaper00048988; 1 more | partial, WBPaper00032216
- stn-1 (Syntrophin-1): WBPaper00006525; WBPaper00006127 | enriched, WBPaper00030839; WBPaper00031532; WBPaper00037950; 2 more
- stn-2 (PDZ domain-containing protein): enriched, WBPaper00062103 | partial, WBPaper00032183
- sto-2: enriched, WBPaper00030839; WBPaper00031532; WBPaper00037950; 2 more
- sto-4: enriched, WBPaper00030839; WBPaper00031532; WBPaper00048988; 1 more
- sto-6: enriched, WBPaper00030839; WBPaper00031532; WBPaper00037950; 2 more
- str-112: enriched, WBPaper00062103 | uncertain, WBPaper00005281
- str-31: uncertain, WBPaper00053510
- sue-1 (C2 domain-containing protein): enriched, WBPaper00030839; WBPaper00031532; WBPaper00037950; 2 more
- sul-2: enriched, WBPaper00030839; WBPaper00031532; WBPaper00037950; 2 more
- sulp-1: enriched, WBPaper00042548; WBPaper00048988; WBPaper00062103 | partial, WBPaper00025075
- sumv-1: WBPaper00045315
- sup-1: enriched, WBPaper00030839; WBPaper00031532; WBPaper00048988; 1 more
- sup-37: partial, WBPaper00029109
- sup-9: WBPaper00004644
- sur-5: WBPaper00003142 | enriched, WBPaper00030839; WBPaper00031532; WBPaper00037950
- sur-7: WBPaper00006388
- sut-1: partial, WBPaper00030773
- svh-2: enriched, WBPaper00030839 | partial, WBPaper00040839
- svh-5: enriched, WBPaper00048988; WBPaper00062103 | partial, WBPaper00029055
- swan-1: WBPaper00028497
- syd-1: WBPaper00005543 | enriched, WBPaper00030839; WBPaper00031532; WBPaper00042548; 2 more
- syd-2: WBPaper00003678 | enriched, WBPaper00030839; WBPaper00048988; WBPaper00062103
- syd-9: WBPaper00027711 | enriched, WBPaper00030839; WBPaper00031532; WBPaper00048988; 1 more | partial, WBPaper00030829
- sydn-1 (Synaptic defective enhancer 1): WBPaper00050654
- syg-1: enriched, WBPaper00030839; WBPaper00042548; WBPaper00048988; 1 more
- syx-2: WBPaper00059987
- T01G1.2: enriched, WBPaper00030839; WBPaper00031532; WBPaper00048988; 1 more
- T02E9.5: enriched, WBPaper00030839; WBPaper00031532; WBPaper00048988; 1 more
- T04A8.18: enriched, WBPaper00030839; WBPaper00031532; WBPaper00048988; 1 more
- T04C9.1: enriched, WBPaper00030839; WBPaper00031532; WBPaper00048988; 1 more
- T04F8.3: enriched, WBPaper00030839; WBPaper00031532; WBPaper00048988; 1 more
- T05C1.2: enriched, WBPaper00030839; WBPaper00037950; WBPaper00048988; 1 more
- T05C12.8: enriched, WBPaper00030839; WBPaper00031532; WBPaper00037950; 2 more
- T06D8.2 (UVR domain-containing protein): enriched, WBPaper00030839; WBPaper00031532; WBPaper00037950; 2 more
- T06F4.1: enriched, WBPaper00030839; WBPaper00031532; WBPaper00042548; 2 more
- T06G6.3: enriched, WBPaper00030839; WBPaper00037950; WBPaper00048988; 1 more
- T07F12.4: enriched, WBPaper00030839; WBPaper00042548; WBPaper00048988; 1 more
- T09B9.3 (glycerophosphodiester phosphodiesterase family protein): enriched, WBPaper00030839; WBPaper00037950; WBPaper00048988; 1 more
- T10B11.6: WBPaper00006525; WBPaper00038444
- T10B5.4: enriched, WBPaper00030839; WBPaper00031532; WBPaper00048988; 1 more
- T10E9.5: enriched, WBPaper00030839; WBPaper00031532; WBPaper00037950; 1 more
- T11F9.1: enriched, WBPaper00037950; WBPaper00042548; WBPaper00048988; 1 more
- T14B1.1: WBPaper00002319 | enriched, WBPaper00030839; WBPaper00042548; WBPaper00048988; 1 more
- T14B4.8: enriched, WBPaper00030839; WBPaper00037950; WBPaper00048988; 1 more
- T14G11.1: enriched, WBPaper00030839; WBPaper00031532; WBPaper00048988; 1 more
- T15B7.15 (GRIP domain-containing protein): WBPaper00036231
- T19C4.5 (GLOBIN domain-containing protein): enriched, WBPaper00030839; WBPaper00037950; WBPaper00048988; 1 more
- T19D12.6: enriched, WBPaper00030839; WBPaper00031532; WBPaper00048988; 1 more
- T19D7.5: enriched, WBPaper00030839; WBPaper00031532; WBPaper00037950; 2 more
- T20B3.14: enriched, WBPaper00037950; WBPaper00042548; WBPaper00048988; 1 more
- T22F7.4: enriched, WBPaper00030839; WBPaper00031532; WBPaper00037950; 2 more
- T23B3.6: enriched, WBPaper00030839; WBPaper00031532; WBPaper00037950; 2 more
- T23C6.4: enriched, WBPaper00030839; WBPaper00031532; WBPaper00037950; 2 more
- T24C4.3: enriched, WBPaper00030839; WBPaper00031532; WBPaper00042548; 1 more
- T24D5.2: enriched, WBPaper00030839; WBPaper00037950; WBPaper00048988; 1 more
- T24F1.4: enriched, WBPaper00030839; WBPaper00031532; WBPaper00037950; 3 more
- T25B6.4: enriched, WBPaper00030839; WBPaper00031532; WBPaper00037950; 2 more
- T25B9.3: enriched, WBPaper00030839; WBPaper00031532; WBPaper00037950; 3 more
- T26E3.4 (RWD domain-containing protein): WBPaper00036040
- T27A10.2: enriched, WBPaper00030839; WBPaper00031532; WBPaper00037950; 2 more
- T27E4.1: enriched, WBPaper00030839; WBPaper00042548; WBPaper00048988; 1 more
- T28B8.1: partial, WBPaper00029109
- T28C12.5: WBPaper00006465
- T28C6.7: WBPaper00006525 | enriched, WBPaper00030839; WBPaper00037950
- T28D6.4: enriched, WBPaper00030839; WBPaper00031532; WBPaper00042548; 2 more
- tag-180: enriched, WBPaper00030839; WBPaper00042548; WBPaper00048988; 1 more
- tag-196: WBPaper00006525 | enriched, WBPaper00031532; WBPaper00037950
- tag-250: partial, WBPaper00005281
- tag-68: enriched, WBPaper00030839; WBPaper00031532; WBPaper00037950; 3 more
- tax-6: enriched, WBPaper00031532; WBPaper00048988; WBPaper00062103 | partial, WBPaper00030894
- tba-1: WBPaper00002275 | enriched, WBPaper00030839; WBPaper00048988
- tba-2: WBPaper00001859 | enriched, WBPaper00030839
- tba-9: enriched, WBPaper00030839; WBPaper00031532; WBPaper00037950; 2 more
- tbb-2: WBPaper00006305
- tbb-4: enriched, WBPaper00030839; WBPaper00031532; WBPaper00048988; 1 more
- tbc-16: enriched, WBPaper00030839; WBPaper00031532; WBPaper00037950; 2 more
- tbc-18: WBPaper00006525 | enriched, WBPaper00030839; WBPaper00031532; WBPaper00037950; 2 more
- tbc-7: WBPaper00065265 | enriched, WBPaper00030839; WBPaper00031532
- tbc-8: WBPaper00041154 | enriched, WBPaper00030839; WBPaper00031532; WBPaper00037950; 3 more | partial, WBPaper00028592
- tcer-1: WBPaper00035189
- tdc-1 (Tyrosine decarboxylase): WBPaper00041419 | enriched, WBPaper00030839; WBPaper00031532; WBPaper00037950; 1 more
- tdp-1: WBPaper00040603
- ten-1: enriched, WBPaper00062103 | partial, WBPaper00032026
- tes-1 (uncharacterized protein): WBPaper00006525 | enriched, WBPaper00030839; WBPaper00031532; WBPaper00037950; 2 more
- tiam-1: WBPaper00041074 | enriched, WBPaper00030839; WBPaper00031532; WBPaper00042548; 2 more
- tig-2 (TGF-beta family profile domain-containing protein): enriched, WBPaper00030839; WBPaper00031532; WBPaper00042548; 2 more
- tkr-1: enriched, WBPaper00030839; WBPaper00037950; WBPaper00048988; 1 more
- tkr-2: enriched, WBPaper00030839; WBPaper00031532; WBPaper00042548; 2 more
- tkr-3: enriched, WBPaper00030839; WBPaper00031532; WBPaper00037950; 1 more
- tli-1: WBPaper00006525 | enriched, WBPaper00048988
- tmem-131: WBPaper00059347

Identifier: WBbt:0003679
Parent terms: is a Cell; part of nervous system
Child terms with annotated genes: lateral ganglion right neuron (5088); lateral ganglion left neuron (5092); interneuron (9551); GABAergic neuron (3216); retrovesicular ganglion neuron (2519); motor neuron (6222); pharyngeal neuron (4512); preanal ganglion neuron (2248); sensory neuron (11440); dopaminergic neuron (2354); head neuron (8982); somatic neuron (8047); tail neuron (4345); ciliated neuron (9344); AUA (525); CAN (672); glutamatergic neuron (1147); serotonergic neuron (4185); cholinergic neuron (5027)
